Organism: Sus scrofa
Source: Gene Ontology annotations
Aspect: biological process
Evidence codes: IBA biological aspect of ancestor; IEA electronic annotation; ISS sequence or structural similarity

Genes annotated directly (3):
- FOXO3 (forkhead box O3): involved in, IBA; IEA
- LRP11 (LDL receptor related protein 11): involved in, ISS (occurs in amygdala)
- ULK1 (unc-51 like autophagy activating kinase 1): involved in, IBA; IEA

Genes annotated directly: involved in, IBA (5):
- BCAS3 (BCAS3 microtubule associated cell migration factor)
- ULK2 (unc-51 like autophagy activating kinase 2)
- HCRT (hypocretin neuropeptide precursor)
- GIP (gastric inhibitory polypeptide)
- ULK3 (unc-51 like kinase 3)

Genes annotated directly: involved in, IEA (8):
- TRIM32 (tripartite motif containing 32)
- LOC100513450 (P antigen family member 4)
- FOXK2 (forkhead box K2)
- YARS1 (tyrosyl-tRNA synthetase 1)
- PDK4 (pyruvate dehydrogenase kinase 4)
- TBC1D5 (TBC1 domain family member 5)
- CHEK2 (checkpoint kinase 2)
- FOXK1 (forkhead box K1)

Further genes annotated to more specific terms (111):
- MTMR3 (myotubularin related protein 3)
- ALB (albumin)
- ASNS (asparagine synthetase (glutamine-hydrolyzing))
- EIF2AK3 (eukaryotic translation initiation factor 2 alpha kinase 3)
- BECN2 (beclin 2)
- RRAGD (Ras related GTP binding D)
- DEPDC5 (DEP domain containing 5, GATOR1 subcomplex subunit)
- SH3GLB1 (SH3 domain containing GRB2 like, endophilin B1)
- SAR1B (secretion associated Ras related GTPase 1B)
- RRAGB (Ras related GTP binding B)
- TSC2 (TSC complex subunit 2)
- WDR59 (WD repeat domain 59)
- RNF167 (ring finger protein 167)
- NUAK2 (NUAK family kinase 2)
- TSC1 (TSC complex subunit 1)
- MTOR (mechanistic target of rapamycin kinase)
- RRAGA (Ras related GTP binding A)
- KAT5 (lysine acetyltransferase 5)
- ATG5 (autophagy related 5)
- PLIN2 (perilipin 2)
- FLCN (folliculin)
- STK26 (serine/threonine kinase 26)
- CARTPT (CART prepropeptide)
- MCU (mitochondrial calcium uniporter)
- CASTOR1 (cytosolic arginine sensor for mTORC1 subunit 1)
- PCSK9 (proprotein convertase subtilisin/kexin type 9)
- PRKAG3 (protein kinase AMP-activated non-catalytic subunit gamma 3)
- CLEC16A (C-type lectin domain containing 16A)
- DELE1 (DAP3 binding cell death enhancer 1)
- ATG7 (autophagy related 7)
- TBC1D7 (TBC1 domain family member 7)
- NPRL3 (NPR3 like, GATOR1 complex subunit)
- MAP3K5 (mitogen-activated protein kinase kinase kinase 5)
- RNF152 (ring finger protein 152)
- RRP8 (ribosomal RNA processing 8)
- EIF2S1 (eukaryotic translation initiation factor 2 subunit alpha)
- WIPI2 (WD repeat domain, phosphoinositide interacting 2)
- SESN2 (sestrin 2)
- PRKAA2 (protein kinase AMP-activated catalytic subunit alpha 2)
- RIPOR1 (RHO family interacting cell polarization regulator 1)
- JMY (junction mediating and regulatory protein, p53 cofactor)
- ATF2 (activating transcription factor 2)
- AXIN1 (axin 1)
- HFE (homeostatic iron regulator)
- PPARA (peroxisome proliferator activated receptor alpha)
- WDR45 (WD repeat domain 45)
- STK24 (serine/threonine kinase 24)
- RPTOR (regulatory associated protein of MTOR complex 1)
- LARS1 (leucyl-tRNA synthetase 1)
- CEP192 (centrosomal protein 192)
- PIK3R4 (phosphoinositide-3-kinase regulatory subunit 4)
- TULP3 (TUB like protein 3)
- ATF4 (activating transcription factor 4)
- BECN1 (beclin 1)
- PRKAG1 (protein kinase AMP-activated non-catalytic subunit gamma 1)
- WIPI1 (WD repeat domain, phosphoinositide interacting 1)
- SESN3 (sestrin 3)
- YWHAZ (tyrosine 3-monooxygenase/tryptophan 5-monooxygenase activation protein zeta)
- HSPA5 (heat shock protein family A (Hsp70) member 5)
- PIK3C3 (phosphatidylinositol 3-kinase catalytic subunit type 3)
- GCN1 (GCN1 activator of EIF2AK4)
- BHLHA15 (basic helix-loop-helix family member a15)
- STK11 (serine/threonine kinase 11)
- A0A4X1VC33
- TFEB (transcription factor EB)
- INHBB (inhibin subunit beta B)
- MYBBP1A (MYB binding protein 1a)
- ATXN3 (ataxin 3)
- ELAPOR1 (endosome-lysosome associated apoptosis and autophagy regulator 1)
- PAK2 (p21 (RAC1) activated kinase 2)
- GBA1 (glucosylceramidase beta 1)
- SMDT1 (single-pass membrane protein with aspartate rich tail 1)
- MAPK3 (mitogen-activated protein kinase 3)
- PLIN3 (perilipin 3)
- KPTN (kaptin, actin binding protein)
- CLNS1A (chloride nucleotide-sensitive channel 1A)
- GABARAPL2 (GABA type A receptor associated protein like 2)
- IMPACT (impact RWD domain protein)
- NUPR2 (nuclear protein 2, transcriptional regulator)
- SESN1 (sestrin 1)
- PRKAA1 (protein kinase AMP-activated catalytic subunit alpha 1)
- EIF2AK1 (eukaryotic translation initiation factor 2 alpha kinase 1)
- WDR24 (WD repeat domain 24)
- CDKN1A (cyclin dependent kinase inhibitor 1A)
- HNRNPA1 (heterogeneous nuclear ribonucleoprotein A1)
- SREBF2 (sterol regulatory element binding transcription factor 2)
- KRT20 (keratin 20)
- LRRK2 (leucine rich repeat kinase 2)
- SFRP1 (secreted frizzled related protein 1)
- TTC5 (tetratricopeptide repeat domain 5)
- ATF3 (activating transcription factor 3)
- SAR1A (secretion associated Ras related GTPase 1A)
- FOXO1 (forkhead box O1)
- NPRL2 (NPR2 like, GATOR1 complex subunit)
- PSENEN (presenilin enhancer, gamma-secretase subunit)
- ATG14 (autophagy related 14)
- NFE2L2 (NFE2 like bZIP transcription factor 2)
- GAS2L1 (growth arrest specific 2 like 1)
- PAK6 (p21 (RAC1) activated kinase 6)
- LAMP2 (lysosomal associated membrane protein 2)
- FAS (Fas cell surface death receptor)
- KICS2 (KICSTOR subunit 2)
- SREBF1 (sterol regulatory element binding transcription factor 1)
- GALP (galanin like peptide)
- RRAGC (Ras related GTP binding C)
- GPR155 (G protein-coupled receptor 155)
- SZT2 (SZT2 subunit of KICSTOR complex)
- EIF2AK4 (eukaryotic translation initiation factor 2 alpha kinase 4)
- MAP1LC3C (microtubule associated protein 1 light chain 3 gamma)
- SAMTOR (S-adenosylmethionine sensor upstream of mTORC1)
- ITFG2 (integrin alpha FG-GAP repeat containing 2)

GO term: response to starvation
Any process that results in a change in state or activity of a cell or an organism (in terms of movement, secretion, enzyme production, gene expression, etc.) as a result of a starvation stimulus, deprivation of nourishment.
Identifier: GO:0042594
Parent terms: is a response to stress; is a response to nutrient levels
Child terms with annotated genes: cellular response to starvation (110); behavioral response to starvation (1); response to metal ion starvation (3); response to amino acid starvation (43)
